Lysine-specific demethylase 4C (KDM4C)
Therapeutic Target Database, patented-recorded target

Gene: KDM4C
Synonyms: KIAA0780; Jumonji domain-containing protein 2C; JmjC domain-containing histone demethylation protein 3C; JMJD2C; JHDM3C; Gene amplified in squamous cell carcinoma 1 protein; GASC1; GASC-1 protein
Class: Paired donor oxygen oxidoreductase
EC number: EC 1.14.11.-
Function: Does not demethylate histone H3 'Lys-4', H3 'Lys-27' nor H4 'Lys-20'. Demethylates trimethylated H3 'Lys-9' and H3 'Lys-36' residue, while it has no activity on mono- and dimethylated residues. Demethylation of Lys residue generates formaldehyde and succinate. Histone demethylase that specifically demethylates 'Lys-9' and 'Lys-36' residues of histone H3, thereby playing a central role in histone code.

Drugs by highest clinical status
Patented: Pyrido[1,2-a]indole-1.-carboxylic acid analog 4 (inhibitor); Pyrido[1,2-a]indole-1.-carboxylic acid analog 1 (inhibitor); PMID25468267-Compound-56 (inhibitor); Pyrido[1,2-a]indole-1.-carboxylic acid analog 5 (inhibitor); PMID25468267-Compound-47 (inhibitor); Pyrido[1,2-a]indole-1.-carboxylic acid analog 7 (inhibitor); Pyrido[1,2-a]indole-1.-carboxylic acid analog 3 (inhibitor); Flavonoid derivative 6 (inhibitor); PMID25468267-Compound-55 (inhibitor); Pyrido[1,2-a]indole-1.-carboxylic acid analog 2 (inhibitor); Pyrido[1,2-a]indole-1.-carboxylic acid analog 6 (inhibitor); Hydroxamate analog 1 (inhibitor); PMID25468267-Compound-46 (inhibitor)
Investigative: IOX1 (inhibitor)
